Pathway: altered Notch signaling pathway involving the macromolecules modifying the main players
Species: Homo sapiens
Database: Rat Genome Database Pathway Ontology annotations
Description: An altered Notch signaling pathway due to mutation(s) in the enzymes, macromolecules that act upon the main players. They include proteases, elements of the proteo- and glucosaminoglycan metabolic pathways, ubiquitin ligases, other proteins that modulate availability, sensitivity, endocytosis of ligands/receptors.
Identifier: PW:0000341
Parent terms: is a altered Notch signaling pathway
Evidence codes: IDA direct assay; IMP mutant phenotype

Genes annotated directly (2):
- NUMB (NUMB endocytic adaptor protein): IDA PMID:15492044
- PSEN2 (presenilin 2): IMP PMID:16474849
